Organism: Homo sapiens
Source: Harmonizome dataset CCLE Cell Line Gene Mutation Profiles
Set type: cell line
Association: gene-cell line associations by mutation of gene in cell line
Measurement: gene mutation by hybrid capture sequencing

Genes (97):
- ARHGAP26 (Rho GTPase activating protein 26)
- PAX3 (paired box 3)
- BCL3 (BCL3 transcription coactivator)
- DDR2 (discoidin domain receptor tyrosine kinase 2)
- FN1 (fibronectin 1)
- STK31 (serine/threonine kinase 31)
- JARID2 (jumonji and AT-rich interaction domain containing 2)
- SEPTIN9 (septin 9)
- PRRX1 (paired related homeobox 1)
- DST (dystonin)
- TRPS1 (transcriptional repressor GATA binding 1)
- KRAS (KRas proto-oncogene, GTPase)
- KLK7 (kallikrein related peptidase 7)
- FLI1 (Fli-1 proto-oncogene, ETS transcription factor)
- FCGR2B (Fc gamma receptor IIb)
- MAP3K1 (mitogen-activated protein kinase kinase kinase 1)
- CHIC2 (cysteine rich hydrophobic domain 2)
- VEGFC (vascular endothelial growth factor C)
- KSR1 (kinase suppressor of ras 1)
- PRKCA (protein kinase C alpha)
- NEK3 (NIMA related kinase 3)
- ZFP69B (ZFP69 zinc finger protein B)
- GRIA3 (glutamate ionotropic receptor AMPA type subunit 3)
- APC (APC regulator of Wnt signaling pathway)
- PGGT1B (protein geranylgeranyltransferase type I subunit beta)
- DTX1 (deltex E3 ubiquitin ligase 1)
- TRIM28 (tripartite motif containing 28)
- AKAP12 (A-kinase anchoring protein 12)
- SPEN (spen family transcriptional repressor)
- RPTOR (regulatory associated protein of MTOR complex 1)
- TRAF2 (TNF receptor associated factor 2)
- UNC13C (unc-13 homolog C)
- TMEM123 (transmembrane protein 123)
- TP53BP1 (tumor protein p53 binding protein 1)
- DACH1 (dachshund family transcription factor 1)
- HECW1 (HECT, C2 and WW domain containing E3 ubiquitin protein ligase 1)
- GSK3B (glycogen synthase kinase 3 beta)
- EPHB6 (EPH receptor B6)
- TEC (tec protein tyrosine kinase)
- NR1H2 (nuclear receptor subfamily 1 group H member 2)
- EP300 (EP300 lysine acetyltransferase)
- TOP2A (DNA topoisomerase II alpha)
- ADGRG4 (adhesion G protein-coupled receptor G4)
- PLK1 (polo like kinase 1)
- PCDH15 (protocadherin related 15)
- PMS1 (PMS1 homolog 1, mismatch repair system component)
- MAML3 (mastermind like transcriptional coactivator 3)
- LRP6 (LDL receptor related protein 6)
- PDE4DIP (phosphodiesterase 4D interacting protein)
- HNF1A (HNF1 homeobox A)
- EPHA6 (EPH receptor A6)
- PGR (progesterone receptor)
- EEF2K (eukaryotic elongation factor 2 kinase)
- COQ8A (coenzyme Q8A)
- ADAM28 (ADAM metallopeptidase domain 28)
- OXSR1 (oxidative stress responsive kinase 1)
- BTG1 (BTG anti-proliferation factor 1)
- RPS6KB1 (ribosomal protein S6 kinase B1)
- PKN2 (protein kinase N2)
- ADGRB1 (adhesion G protein-coupled receptor B1)
- AURKC (aurora kinase C)
- PIK3C2G (phosphatidylinositol-4-phosphate 3-kinase catalytic subunit type 2 gamma)
- NPR1 (natriuretic peptide receptor 1)
- TTBK1 (tau tubulin kinase 1)
- GUCY2D (guanylate cyclase 2D, retinal)
- ITPR2 (inositol 1,4,5-trisphosphate receptor type 2)
- AKAP9 (A-kinase anchoring protein 9)
- ILK (integrin linked kinase)
- PRKDC (protein kinase, DNA-activated, catalytic subunit)
- CDK11B (cyclin dependent kinase 11B)
- RAG1 (recombination activating 1)
- FGFR3 (fibroblast growth factor receptor 3)
- ALPK2 (alpha kinase 2)
- HIF1A (hypoxia inducible factor 1 subunit alpha)
- RET (ret proto-oncogene)
- PIK3C2A (phosphatidylinositol-4-phosphate 3-kinase catalytic subunit type 2 alpha)
- NCAM1 (neural cell adhesion molecule 1)
- SACS (sacsin molecular chaperone)
- GNAS (GNAS complex locus)
- MAP3K14 (mitogen-activated protein kinase kinase kinase 14)
- CEP43 (centrosomal protein 43)
- TLK1 (tousled like kinase 1)
- FLCN (folliculin)
- WNK4 (WNK lysine deficient protein kinase 4)
- SGK3 (serum/glucocorticoid regulated kinase family member 3)
- ERBB4 (erb-b2 receptor tyrosine kinase 4)
- CTSS (cathepsin S)
- ADCK1 (aarF domain containing kinase 1)
- LMTK2 (lemur tail kinase 2)
- DSTYK (dual serine/threonine and tyrosine protein kinase)
- HDLBP (high density lipoprotein binding protein)
- FOXO1 (forkhead box O1)
- GUCY2C (guanylate cyclase 2C)
- STK32A (serine/threonine kinase 32A)
- ADAM17 (ADAM metallopeptidase domain 17)
- NPRL2 (NPR2 like, GATOR1 complex subunit)
- PDGFRA (platelet derived growth factor receptor alpha)

Gene set: SKCO1
disease: colorectal adenocarcinoma (colon primary) (Cell Line Ontology, CLO_0009035)
